PMC7825356-8844261.f3.docx-228-ABL2 ABL2
Homo sapiens, Enrichr library Rummagene kinases

Study: PMC7825356
Set type: gene sets mined from supplementary tables of open-access papers
Resource: https://rummagene.com/

Genes (51):
ACBD6 ASCC2 AXDND1 CABP7 CACNA1E CASTOR1 CCDC157 CEP350 EMID1 EWSR1 GAL3ST1 GAS2L1 GLUL HORMAD2 IER5 KIAA1614 KREMEN1 LHX4 LIF MR1 MTFP1 MTMR3 NF2 NIPSNAP1 NPHS2
OSM PES1 QSOX1 RASL10A RGS16 RGSL1 RHBDD3 RNASEL RNF215 SEC14L2 SEC14L3 SEC14L4 SF3A1 SOAT1 STX6 TBC1D10A TDRD5 TEDDM1 THOC5 TOR1AIP1 TOR1AIP2 UQCR10 XPR1 ZMAT5 ZNF648
ZNRF3
